kainate
Homo sapiens, Harmonizome dataset GeneRIF Biological Term Annotations

Set type: biological term
Association: gene-biological term associations from literature-supported statements describing functions of genes
Measurement: association by literature curation

Genes (10):
- NETO2 (neuropilin and tolloid like 2)
- GRIK2 (glutamate ionotropic receptor kainate type subunit 2)
- OPRL1 (opioid related nociceptin receptor 1)
- NTRK2 (neurotrophic receptor tyrosine kinase 2)
- GRIK1 (glutamate ionotropic receptor kainate type subunit 1)
- KLHL24 (kelch like family member 24)
- EPB41L1 (erythrocyte membrane protein band 4.1 like 1)
- PICK1 (protein interacting with PRKCA 1)
- GRIK3 (glutamate ionotropic receptor kainate type subunit 3)
- GRIK4 (glutamate ionotropic receptor kainate type subunit 4)
